# mammillary body development (GO:0021767)

Organism: Homo sapiens
Source: miEAA, GO Annotations indirect mature

microRNAs (7):
- hsa-miR-3163
- hsa-miR-6868-3p
- hsa-miR-3121-3p
- hsa-miR-1248
- hsa-miR-95-5p
- hsa-miR-1237-3p
- hsa-miR-4446-5p
